MEK1/Map2k1
Rattus norvegicus, PTMsigDB

Category: kinase substrate sites curated by PhosphoSitePlus

Substrates and sites (5):
- Mapk1 (mitogen activated protein kinase 1): T183; Y185
- Bcl2 (BCL2, apoptosis regulator): S70
- Th (tyrosine hydroxylase): S31
- Map2k1 (mitogen activated protein kinase kinase 1): S218; S222
- Mapk3 (mitogen activated protein kinase 3): Y205; T203
